pontocerebellar hypoplasia type 12
Xenopus tropicalis, Alliance of Genome Resources disease annotations

A pontocerebellar hypoplasia that has material basis in homozygous or compound heterozygous mutation in the COASY gene on chromosome 17q21.2.

Identifier: DOID:0112327
Synonyms: COASY-related pontocerebellar hypoplasia; PCH12
Parent terms: is a autosomal recessive disease; is a pontocerebellar hypoplasia
Evidence codes: IEA electronic annotation

Associated genes (1):
- coasy (Coenzyme A synthase): implicated via orthology, IEA based on COASY (Hsa)
